microRNA set: L-arginine transmembrane transporter activity (GO:0061459)
Species: Homo sapiens
Database: miEAA, GO Annotations indirect mature

microRNAs (253):
hsa-miR-181d-3p, hsa-miR-196a-5p, hsa-miR-3190-5p, hsa-miR-541-3p, hsa-miR-4701-5p, hsa-miR-375-3p, hsa-miR-654-5p, hsa-miR-939-5p, hsa-miR-335-5p, hsa-miR-616-5p, hsa-miR-4667-5p, hsa-miR-125b-5p, hsa-miR-3677-5p, hsa-miR-4680-5p, hsa-miR-4300, hsa-miR-4467, hsa-miR-4706, hsa-miR-3150b-3p, hsa-miR-454-3p, hsa-miR-3668, hsa-miR-657, hsa-miR-7-5p, hsa-miR-5010-3p, hsa-miR-4717-3p, hsa-miR-4279,
hsa-miR-668-5p, hsa-miR-3922-3p, hsa-miR-651-3p, hsa-miR-1304-3p, hsa-miR-4731-5p, hsa-miR-3654, hsa-miR-423-3p, hsa-miR-6766-5p, hsa-miR-4756-3p, hsa-miR-1976, hsa-miR-6851-3p, hsa-miR-4252, hsa-miR-6890-3p, hsa-miR-551b-5p, hsa-miR-6739-3p, hsa-miR-7852-3p, hsa-miR-149-3p, hsa-miR-92a-3p, hsa-miR-371a-5p, hsa-miR-548t-3p, hsa-miR-4700-5p, hsa-miR-7155-5p, hsa-miR-5089-5p, hsa-miR-4794, hsa-miR-1228-3p,
hsa-miR-6506-5p, hsa-miR-4778-3p, hsa-miR-6727-3p, hsa-miR-106a-3p, hsa-miR-504-3p, hsa-miR-181c-5p, hsa-miR-4435, hsa-miR-548aa, hsa-miR-338-3p, hsa-miR-3689a-5p, hsa-miR-5589-5p, hsa-miR-625-5p, hsa-miR-16-5p, hsa-miR-4730, hsa-miR-4802-3p, hsa-miR-1911-5p, hsa-miR-4715-3p, hsa-miR-455-3p, hsa-miR-3620-5p, hsa-miR-185-3p, hsa-miR-6747-3p, hsa-miR-1227-3p, hsa-miR-548c-3p, hsa-miR-371b-5p, hsa-miR-7160-3p,
hsa-miR-4723-5p, hsa-miR-3688-3p, hsa-miR-193b-3p, hsa-miR-3148, hsa-miR-4659b-3p, hsa-miR-3675-3p, hsa-miR-4474-5p, hsa-miR-3665, hsa-miR-3186-5p, hsa-miR-130a-3p, hsa-miR-3158-5p, hsa-miR-3934-5p, hsa-miR-6720-3p, hsa-miR-3926, hsa-miR-4283, hsa-miR-4661-3p, hsa-miR-6858-5p, hsa-miR-4492, hsa-miR-6771-3p, hsa-miR-671-5p, hsa-miR-3176, hsa-miR-4675, hsa-miR-5693, hsa-miR-3689f, hsa-miR-4695-3p,
hsa-miR-8063, hsa-miR-6870-5p, hsa-miR-328-3p, hsa-miR-1275, hsa-miR-24-1-5p, hsa-miR-920, hsa-miR-3678-3p, hsa-miR-6804-3p, hsa-miR-301b-3p, hsa-miR-30a-3p, hsa-miR-191-5p, hsa-miR-548ay-3p, hsa-miR-4656, hsa-miR-4665-5p, hsa-miR-4537, hsa-miR-564, hsa-miR-218-5p, hsa-miR-3960, hsa-miR-4786-5p, hsa-miR-24-2-5p, hsa-miR-6883-5p, hsa-miR-4679, hsa-miR-4749-5p, hsa-miR-3194-5p, hsa-miR-4722-3p,
hsa-miR-4735-5p, hsa-miR-8086, hsa-miR-326, hsa-miR-4520-3p, hsa-miR-6804-5p, hsa-miR-5698, hsa-miR-5701, hsa-miR-6726-5p, hsa-miR-4755-3p, hsa-miR-619-5p, hsa-miR-6825-5p, hsa-miR-3135b, hsa-miR-4430, hsa-miR-6835-3p, hsa-miR-3689e, hsa-miR-8072, hsa-miR-1295b-3p, hsa-miR-92b-3p, hsa-miR-637, hsa-miR-1260b, hsa-miR-8089, hsa-miR-3065-3p, hsa-miR-378a-3p, hsa-miR-3616-3p, hsa-miR-6807-5p,
hsa-miR-6875-3p, hsa-miR-1908-5p, hsa-miR-122-5p, hsa-miR-4694-3p, hsa-miR-5589-3p, hsa-miR-181a-5p, hsa-miR-212-5p, hsa-miR-4772-3p, hsa-miR-6516-5p, hsa-miR-32-5p, hsa-miR-183-5p, hsa-miR-6736-3p, hsa-miR-664a-5p, hsa-miR-3144-5p, hsa-miR-762, hsa-miR-4489, hsa-miR-181d-5p, hsa-miR-6787-5p, hsa-miR-548as-3p, hsa-miR-590-3p, hsa-miR-5197-5p, hsa-miR-129-5p, hsa-miR-5683, hsa-miR-4775, hsa-miR-652-3p,
hsa-miR-130b-3p, hsa-miR-6785-5p, hsa-miR-124-3p, hsa-miR-1264, hsa-miR-125a-3p, hsa-miR-488-5p, hsa-miR-373-5p, hsa-miR-764, hsa-miR-6784-5p, hsa-miR-6756-5p, hsa-miR-4741, hsa-miR-1251-3p, hsa-miR-5591-5p, hsa-miR-1307-3p, hsa-miR-4525, hsa-miR-24-3p, hsa-miR-3189-3p, hsa-miR-2467-3p, hsa-miR-501-5p, hsa-miR-4476, hsa-miR-181b-5p, hsa-miR-6876-5p, hsa-miR-4530, hsa-miR-548s, hsa-miR-6728-3p,
hsa-miR-3919, hsa-miR-1343-5p, hsa-miR-4728-5p, hsa-miR-3652, hsa-miR-145-3p, hsa-miR-663a, hsa-miR-6079, hsa-miR-4498, hsa-miR-26a-5p, hsa-miR-1587, hsa-miR-605-5p, hsa-miR-519d-5p, hsa-miR-5001-5p, hsa-miR-98-5p, hsa-miR-155-5p, hsa-miR-500a-5p, hsa-miR-7111-5p, hsa-miR-6849-3p, hsa-miR-3666, hsa-miR-26b-5p, hsa-miR-4655-5p, hsa-miR-548ap-3p, hsa-miR-4659a-3p, hsa-miR-514a-5p, hsa-miR-330-3p,
hsa-miR-4638-3p, hsa-miR-6499-3p, hsa-miR-3916, hsa-miR-3978, hsa-miR-6828-5p, hsa-miR-1205, hsa-miR-372-5p, hsa-miR-3689b-5p, hsa-miR-6777-5p, hsa-miR-4689, hsa-miR-5010-5p, hsa-miR-1972, hsa-miR-6829-5p, hsa-miR-2113, hsa-miR-6889-5p, hsa-miR-330-5p, hsa-miR-6787-3p, hsa-miR-5008-5p, hsa-miR-5586-5p, hsa-miR-5680, hsa-miR-548at-3p, hsa-miR-4786-3p, hsa-miR-421, hsa-miR-6770-3p, hsa-miR-301a-3p,
hsa-miR-4295, hsa-miR-576-3p, hsa-miR-4784
